GO term: molecular_function
Species: Rattus norvegicus
Database: Gene Ontology annotations
Description: A molecular process that can be carried out by the action of a single macromolecular machine, usually via direct physical interactions with other molecular entities. Function in this sense denotes an action, or activity, that a gene product (or a complex) performs.
Identifier: GO:0003674
Synonyms: molecular function
Child terms with annotated genes: cytoskeletal motor activity (114); catalytic activity (5789); signal sequence receptor activity (17); structural molecule activity (1031); transporter activity (1246); binding (13064); electron transfer activity (51); antioxidant activity (75); cargo receptor activity (79); protein folding chaperone (83); translation regulator activity (54); nutrient reservoir activity (3); molecular transducer activity (2547); molecular adaptor activity (1266); molecular function regulator activity (2426); molecular carrier activity (302); transcription regulator activity (1621); general transcription initiation factor activity (48); molecular sequestering activity (112); molecular template activity (3); fusogenic activity (43); ATP-dependent activity (612); RNA folding chaperone (7); protein-containing complex destabilizing activity (19); protein-containing complex stabilizing activity (9); pore-forming activity (14); membrane destabilizing activity (7); molecular tag activity (14); membrane bending activity (4); translation factor activity (78)
Aspect: molecular function
Further genes annotated only to more specific terms: 18429
Evidence codes: IEA electronic annotation; ND no data

Genes annotated directly (1):
- Mir105 (microRNA 105): enables, IEA

Genes annotated directly: enables, ND (30):
- Zpbp2 (zona pellucida binding protein 2)
- Lpcat1 (lysophosphatidylcholine acyltransferase 1)
- Pomc (proopiomelanocortin)
- Irx1 (iroquois homeobox 1)
- Mir196a2 (microRNA 196a-2)
- Spink5 (serine peptidase inhibitor, Kazal type 5)
- Gstcd (glutathione S-transferase, C-terminal domain containing)
- Cdhr3 (cadherin-related family member 3)
- P4htm (prolyl 4-hydroxylase, transmembrane)
- Il17f (interleukin 17F)
- Pigv (phosphatidylinositol glycan anchor biosynthesis, class V)
- Clec16a (C-type lectin domain containing 16A)
- Cox8a (cytochrome c oxidase subunit 8A)
- Mesp1 (mesoderm posterior bHLH transcription factor 1)
- Rere (arginine-glutamic acid dipeptide repeats)
- Lrrc34 (leucine rich repeat containing 34)
- Il12rb1 (interleukin 12 receptor subunit beta 1)
- C5h6orf163 (similar to human chromosome 6 open reading frame 163)
- Cxcr1 (C-X-C motif chemokine receptor 1)
- Zfp688 (zinc finger protein 688)
- Ttc9b (tetratricopeptide repeat domain 9B)
- Pigl (phosphatidylinositol glycan anchor biosynthesis, class L)
- Nup188 (nucleoporin 188)
- Pcdh1 (protocadherin 1)
- Lpp (LIM domain containing preferred translocation partner in lipoma)
- Amtn (amelotin)
- Fto (FTO, alpha-ketoglutarate dependent dioxygenase)
- Col6a5 (collagen type VI alpha 5 chain)
- Cep290 (centrosomal protein 290)
- Ahsp (alpha hemoglobin stabilizing protein)
